GO term: promoter-enhancer loop anchoring activity
Species: Gallus gallus
Database: Gene Ontology annotations
Description: Bridging together two cis-regulatory elements, colloquially referred to as promoters and/or enhancers, holding two loop anchors together to maintain a chromatin loop.
Identifier: GO:0140585
Synonyms: enhancer-promoter loop anchoring activity
Parent terms: is a chromatin loop anchoring activity
Aspect: molecular function
Evidence codes: IEA electronic annotation

Genes annotated directly: enables, IEA (4):
- ZIC1 (Zic family member 1)
- PCBP2 (poly(rC) binding protein 2)
- MSL2 (MSL complex subunit 2)
- AHDC1 (AT-hook DNA binding motif containing 1)
